# Lesch-Nyhan syndrome pathway

Organism: Rattus norvegicus
Source: Rat Genome Database Pathway Ontology annotations
Evidence codes: ISO sequence orthology

An inherited disorder with several psychomotor phenotypes resulting from altered purine metabolism, particularly the salvage pathway, due to defects in the hypoxanthine phosphoribosyltransferase 1 (HPRT1) gene, located on the X chromosome.

Genes annotated directly: ISO from SMPDB (37):
- Ada (adenosine deaminase)
- Adcy10 (adenylate cyclase 10)
- Adsl (adenylosuccinate lyase)
- Adss2 (adenylosuccinate synthase 2)
- Ak1 (adenylate kinase 1)
- Ampd1 (adenosine monophosphate deaminase 1)
- Aprt (adenine phosphoribosyl transferase)
- Atad1 (ATPase family, AAA domain containing 1)
- Atic (5-aminoimidazole-4-carboxamide ribonucleotide formyltransferase/IMP cyclohydrolase)
- Dguok (deoxyguanosine kinase)
- Entpd5 (ectonucleoside triphosphate diphosphohydrolase 5)
- Entpd8 (ectonucleoside triphosphate diphosphohydrolase 8)
- Gart (phosphoribosylglycinamide formyltransferase, phosphoribosylglycinamide synthetase, phosphoribosylaminoimidazole synthetase)
- Gda (guanine deaminase)
- Gmpr (guanosine monophosphate reductase)
- Gmps (guanosine monophosphate synthase)
- Gucy1a2 (guanylate cyclase 1 soluble subunit alpha 2)
- Gucy1b1 (guanylate cyclase 1 soluble subunit beta 1)
- Guk1 (guanylate kinase 1)
- Hprt1 (hypoxanthine phosphoribosyltransferase 1)
- Impdh1 (inosine monophosphate dehydrogenase 1)
- Itpa (inosine triphosphatase)
- Nme6 (NME/NM23 nucleoside diphosphate kinase 6)
- Nt5c2 (5'-nucleotidase, cytosolic II)
- Nudt2 (nudix hydrolase 2)
- Nudt5 (nudix hydrolase 5)
- Paics (phosphoribosylaminoimidazole carboxylase and phosphoribosylaminoimidazolesuccinocarboxamide synthase)
- Pde10a (phosphodiesterase 10A)
- Pde4d (phosphodiesterase 4D)
- Pfas (phosphoribosylformylglycinamidine synthase)
- Pnp (purine nucleoside phosphorylase)
- Ppat (phosphoribosyl pyrophosphate amidotransferase)
- Prps1l1 (phosphoribosyl pyrophosphate synthetase 1-like 1)
- Rrm1 (ribonucleotide reductase catalytic subunit M1)
- Rrm2 (ribonucleotide reductase regulatory subunit M2)
- Txn1 (thioredoxin 1)
- Xdh (xanthine dehydrogenase)

Identifier: PW:0001879
Synonyms: complete hypoxanthine-guanine phosphoribosyltransferase deficiency pathway; deficiency of IMP pyrophosphorylase pathway; HG-PRT deficiency pathway; hypoxanthine guanine phosphoribosyltransferase deficiency pathway; X-linked hyperuricemia pathway
Parent terms: is a inborn error of brain metabolic pathway; is a inborn error of purine-pyrimidine metabolism pathway; is a X-linked intellectual disability pathway
